Relations of Homo sapiens RPLP2 in MSigDB transcription factor motif sets, through Pathway Commons

RPLP2 has its expression controlled by ELK1; ETS1.